Organism: Mus musculus
Source: Mouse Genome Informatics, Mammalian Phenotype annotations of single-gene genotypes

Genes whose perturbation gives this phenotype (1):
- Slc12a6 (solute carrier family 12, member 6): Slc12a6<tm1Tjj>/Slc12a6<tm1Tjj> PMID:14532115

Phenotype: type III spiral ligament fibrocyte degeneration
degeneration or loss of type III spiral ligament fibrocytes which form a cell layer attached to the otic capsule
Identifier: MP:0004489
Parent terms: is a abnormal type III spiral ligament fibrocytes
